uveal
Homo sapiens, Harmonizome dataset GeneRIF Biological Term Annotations

Set type: biological term
Association: gene-biological term associations from literature-supported statements describing functions of genes
Measurement: association by literature curation

Genes (91):
ABCB1, ASAP1, AXL, BAP1, BCL2, BECN1, BRAF, CCND1, CCND2, CCR7, CD274, CDH5, CDK4, CDKN2A, CENPS, CFLAR, CIITA, CTNNB1, CXCL12, CXCR4, EDNRB, EFS, EGFR, EIF1AX, EPAS1,
EZH2, FN1, GNA11, GNAQ, GPNMB, HGF, HIF1A, HMGA1, HMGB1, HSP90AA1, HSPB1, ICAM1, IFNG, IGF1R, IRS1, ITGA5, KDM5B, KIT, KITLG, LZTS1, MCAM, MDM2, MET, MIA, MIR137,
MIR145, MIR182, MIR34A, MITF, MKI67, MLANA, MMP2, MMP9, NF1, NGFR, NME1, NOS2, PAK1, PARK7, PCNA, PDCD6, PERP, PGC, PTGS2, PTP4A3, RAD51, RASEF, RASSF1, S100B, SDCBP,
SF3B1, SOX10, SPARC, SPP1, SSTR2, TACR1, TERT, TIMP3, TNFSF10, TP53, TP73, TRPA1, TRPM8, TRPV1, VEGFA, WNT5A
